# hsa-miR-542-3p

Organism: Homo sapiens
Source: Harmonizome dataset TargetScan Predicted Conserved microRNA Targets
Set type: microRNA
Association: target gene-microRNA associations predicted using conserved miRNA seed sequences
Measurement: association by computational motif search

Genes (278):
TPM1, UBE2E1, ZNF618, NXPH2, SLC12A2, TMEM65, KMT2E, GPRIN1, MORC3, SLC24A2, FHOD3, BEST1, FLRT3, SPRED1, CTLA4, PFKM, CTCF, FBXO9, SLC25A16, FYCO1, PUM2, LPP, ELAVL2, SUN2, POLR3H,
SLC71A1, ILK, EMSY, ALCAM, MYH9, FAM161A, F8, DBT, USP25, CNTD1, KCNA1, SOX17, R3HDM2, TBPL1, CUX2, PRKAB1, AP3D1, DCBLD2, U2SURP, ANGPT2, YPEL5, SH2B3, ETS1, STRN3, JADE2,
COLGALT2, TMEM167A, ATP6V0A2, SPSB4, COA7, CILP, APBB2, CDK14, SYNJ2, MYLIP, ZBTB43, KCMF1, ASRGL1, KLHL14, CREBRF, GDNF, SRGAP2, KLB, LZTR1, MAPKAP1, MSN, PLPPR4, XKR6, ISCA1, SPAG9,
PCED1A, SORCS3, MID1, HMG20A, VEGFD, INTS5, PTEN, BICD2, COPS2, ROBO1, TUBB2B, OTUB2, SRI, PIGR, RPS6KA4, BLCAP, MTPN, GRSF1, PLEKHA6, EPB41L1, NEBL, ZFHX3, LRRC59, RAB1A, CCNG2,
DDR1, ASXL2, UNC5D, FAM178B, CNNM4, SLC39A10, ZFAND3, ZFHX4, DSEL, RBM15B, SLC6A6, HFE, PLEKHA1, NAV1, CAPRIN1, CREB5, CACNA1D, SYNM, BCL11B, IRF6, SEC61A1, CDK17, RIC3, RCHY1, IRAG1,
SLC2A3, RAB2A, MYT1L, UBE2G1, SH2D4B, PARP12, SPTBN1, SYS1, DNAJA2, PSME3, IRX2, SIDT1, MMP24, TMEM106A, GLIS3, ST8SIA1, TRIM66, HMGB3, BMP7, PPP1CB, STX7, C1orf52, ESRP2, ASB8, HNRNPU,
LASP1, STYX, CNNM1, IGDCC3, SLC48A1, PIM1, CDX2, NOMO1, SIX3, NOMO2, NOMO3, TSC22D2, BTG1, UNC80, PPP1R15B, ARCN1, YOD1, PDE4D, TNPO3, SH3KBP1, MMAB, KCNE4, EIF1, SCMH1, MED13,
MARCHF3, TRIB2, KLF12, POLDIP2, NEUROD4, ARHGAP36, LSAMP, YLPM1, TET3, PRCD, SYT6, ITGB8, TCEANC2, MAP3K11, FBXL20, MEIS1, TXLNG, FBN1, PPP2R1A, RBM12, BACH2, PIK3C2B, DCX, HAPLN4, NCOR1,
ATP2A1, SRSF1, SDK1, CCL22, TREML2, TLN2, RUNX1T1, DPP10, NRXN3, CCDC71L, STIM1, EOLA1, UBL4A, ZNF148, NOVA1, GXYLT1, C2CD2, SCARB2, PELI2, POU3F1, AKAP11, LSM8, FYTTD1, PGP, RBM24,
C1orf21, HS2ST1, ANKRD33B, NRL, PHIP, OPN4, GPR68, ZBTB7A, C1GALT1, CYB561A3, IRF1, GPD1, ATP6V1C1, CLOCK, ENAH, CDIP1, RBMS3, CDON, TLK1, TMEM237, PEAR1, NAA15, CSRNP3, VAPB, CBX5,
HIF1AN, SLC12A5, MAPK1IP1L, TSPAN18, STRN, SAMD12, GALNT2, TFRC, SYNPO2, CBL, BNC2, ACVR1C, BCLAF1, SPTY2D1, ONECUT2, PTGR3, SLC22A3, ANKRD52, FZD4, SLC25A36, EIF5, PTPRT, DNAJB2, FMN1, DCTN5,
SRRM4, PLEKHM3, ETV6

Link: http://www.targetscan.org/cgi-bin/targetscan/vert_70/targetscan.cgi?mirg=hsa-miR-542-3p
